# cellular response to lipid (GO:0071396)

Organism: Mus musculus
Source: miEAA, GO Annotations indirect mature

microRNAs (11):
- mmu-miR-124-3p
- mmu-miR-129-1-3p
- mmu-miR-129-2-3p
- mmu-miR-143-3p
- mmu-miR-150-5p
- mmu-miR-1896
- mmu-miR-27b-3p
- mmu-miR-3064-5p
- mmu-miR-3085-3p
- mmu-miR-34a-5p
- mmu-miR-425-5p
